Organism: Bos taurus
Source: Gene Ontology annotations
Aspect: biological process
Evidence codes: IBA biological aspect of ancestor; IEA electronic annotation; ISS sequence or structural similarity

Genes annotated directly (4):
- CYP26C1 (cytochrome P450 family 26 subfamily C member 1): involved in, IBA; IEA
- CYP2W1 (cytochrome P450 family 2 subfamily W member 1): involved in, IEA
- CYP26A1 (cytochrome P450 family 26 subfamily A member 1): involved in, IBA; IEA
- CYP26B1 (cytochrome P450 family 26 subfamily B member 1): involved in, ISS; IBA; IEA

GO term: retinoic acid catabolic process
The chemical reactions and pathways resulting in the breakdown of retinoic acid, one of the three components that makes up vitamin A.
Identifier: GO:0034653
Synonyms: retinoic acid breakdown; retinoic acid catabolism; retinoic acid degradation; vitamin A1 acid catabolic process
Parent terms: is a diterpenoid catabolic process; is a fat-soluble vitamin catabolic process; is a retinoic acid metabolic process; is a monocarboxylic acid catabolic process
